Transcription factor: ZFP1 (ZFP1 zinc finger protein)
Species: Homo sapiens
Database: ChEA3 tissue library, ovary
Content: genes co-expressed with the factor in samples of this tissue

Co-expressed genes (300):
BCRP1, RP11-134E15.1, OR7E46P, TRIM64EP, ANKRD26P4, PRNT, RNASE11, RP11-359P18.6, CUBNP2, RP11-402P6.5, RP11-76H14.2, PDLIM1P1, RP11-857B24.3, SLC16A1P1, MTND5P31, KB-226F1.5, RPL23AP62, SIGLEC27P, ABCC8, MAGEB4, PSMC1P4, DNAJA1P5, DYNLL1P4, ART1, RP1-106C24.1,
MTND5P14, GRAMD4P1, ZFYVE9P1, MTCO1P43, CTC-209L16.1, MTND4P27, NTMT2, ATP5PDP2, RP11-333E13.2, RP11-638I8.1, RP11-296O14.2, GTF2IP9, CTD-2012B7.1, OR5E1P, RP11-1149M3.2, RP11-177N22.2, RP11-478C6.5, RP11-745H7.1, HMHB1, RP11-374I15.1, MTND6P22, POU5F1P5, ABRA, AGGF1P10, SLC12A5,
IGHV1-17, RP11-1J11.1, VDAC1P13, KLKP1, AKNAD1, AFG1L, IGKV1D-22, SOCS2P2, RPE65, OTUD4P1, SLC35F3, RP11-831H9.11, RHOQP3, FDPSP2, RP11-478B11.2, NDUFB8P2, ADAM6, TUBGCP6, CTD-3105H18.4, XRCC6P4, WNT8B, PCGF7P, CHMP6, CICP8, RP11-885L14.1,
GLUD1P4, RP11-182J1.14, CPLX2, TBC1D30, RPL21P106, ZNF823, PMS2P6, IGKV1OR9-1, XIRP1, CFL1P7, C1GALT1P1, FAHD2P1, PCDHAC1, AHCYP3, SUOX, MTND1P20, RP11-83A24.1, SLC51A, RP11-97C18.1, CARS1P2, ALOX12, AL513412.1, PHEX, AP004289.2, RP5-1047A19.6,
CTC-278L1.1, HNRNPH1P1, ATP5F1AP7, MTND4LP7, RP4-640E24.1, IGSF5, OR2Q1P, ARHGEF35, NOM1, CCNL2P1, DDN, OR2T35, AC022182.2, ATP4A, AC009541.1, GOLGA8T, NUP214, XCL2, RP1L1, IGLC7, PCDHGA1, SSX1, RP11-766H1.1, ANP32BP1, RP11-410L14.1,
POC1B, RP11-44F14.1, HCG4P7, SPI1, ANAPC10, DHX8, RP11-558F24.2, SEC14L3, PRAMEF19, CTC-499B15.1, RP11-75L1.6, AC016712.1, RP11-428P16.2, ACTG1P16, AC060834.2, TMEM31, MTND1P6, AC010240.3, UQCRHP1, CALY, CCR12P, RP11-481K16.2, ADRB1, KLRC3, RP11-1042B17.1,
OR7E126P, UCN3, HNRNPA1P58, OR6L2P, AVPR1A, CALCA, AC104297.1, TSNAX-DISC1, KLK12, RP11-399K21.5, CELF3, KRT40, SBK3, UBE2CP3, SLC17A7, AC087762.1, EEF1GP8, MUC20P1, SIGLEC17P, SRA1, AC074019.2, CNTNAP3P1, TRAV12-2, MTCO3P29, ASIC4,
ATP2C2, ZNF222, ANKRD34C, EXO5, MTCO3P10, RPS3AP54, FEV, SERPINA9, KB-1410C5.1, CRYBA2, MYOM2, AC114755.3, STX7, MUC13, ABHD6, TEX13C, FBXO31, TMEM278, RP3-403A15.1, CABP1, BCAS2P1, MEAK7, ZNF488, RP11-211N8.6, SLC22A17,
ADAMTS3, RP11-378J18.10, PRSS55, RP11-335F8.2, MYH2, AC243687.1, ASCL1, TAS2R18P, ARL5C, ATP6V1C1, KRTAP2-4, TRBV4-1, CALCRL, OR52Y1P, RP11-536C10.11, NAT14, PCTP, TCEAL4, CTD-2311A18.1, RP11-18B3.2, BSN, RP11-215A21.2, RINL, USP36, KRT8P30,
GPR142, TRBV29OR9-2, ATP6V0CP3, RP11-154D6.2, AGFG2, WNT9B, RPUSD1, SLC7A6OS, CCDC144NL, OR7E91P, SCGN, OR2A25, CDON, RP11-159D12.5, AP3M2, RP11-67H24.1, ATP7A, RHD, DHX32, IHH, CNGB1, MRAP2, LY6G5C, RB1CC1, AC109829.2,
RPL13P6, DIRC3, C2CD4B, C2CD4A, ZNF792, KLHL41, CDH17, S100Z, RIMS2, DDX53, RP11-536L3.4, INSM1, PLA2G4F, RBMXP2, PRPH2, RP4-725G10.4, CAMK2D, MYBPC1, AC006042.8, SKA2P1, GOLGA7B, OR7D2, FBXL20, PDCD6IPP1, ACTN2,
PIAS4, ZCCHC8, CHD5, TEKT5, ZNF570, TMEM105, EMC9, RP11-95P9.1, TLCD4-RWDD3, HMX2, BFAR, TXNDC2, KCNB2, TSPAN11, RP3-375P9.2, OGA, FAM90A2P, NUP160, C1QL3, B4GALNT2, CKM, SRP72P1, USP12, OR51F3P, IGFL4
